# Id4 (inhibitor of DNA binding 4)

Organism: Mus musculus
Source: TFLink, small-scale evidence

Targets (2):
- Esr1 (estrogen receptor 1 (alpha)): inferred by curator [TRRUST]; PMID 25038044, 29087512
- Foxa1 (forkhead box A1): inferred by curator [TRRUST]; PMID 25038044, 29087512
